# Brown-Vialetto-Van laere syndrome

Organism: Homo sapiens
Source: Enrichr library Rare Diseases AutoRIF Gene Lists
Set type: genes associated with a disease
Resource: https://amp.pharm.mssm.edu/geneshot/

Genes (16):
ABCB4, AGA, BCR, C9orf72, FLAD1, GNAS, MADD, MOK, MYL4, NAIP, RFT1, SLC52A1, SLC52A2, SLC52A3, UBQLN1, UBQLN2
